Organism: Homo sapiens
Source: Enrichr library ARCHS4 IDG Coexp
Set type: genes whose expression correlates most with the named gene across public RNA-seq samples
Resource: http://amp.pharm.mssm.edu/archs4

Genes (299):
AC012512.1, AGRP, AL031664.1, ANAPC11, ANKRD61, ART5, ATP5MC1, ATP5MF, ATP5MK, ATP5PB, ATP6V1C2, AURKB, BCCIP, BOLA2, BOLA3, BRIX1, BTF3, BTNL10P, BUB3, C11orf58, C1QBP, CACYBP, CALHM3, CCNA2, CCNB1,
CCT2, CCT3, CCT4, CCT5, CCT6A, CD320, CDC20, CDC45, CDC6, CDCA5, CDKN2A, CDT1, CDX4, CENPS, CENPU, CENPW, CFAP251, CGB2, CIMIP2A, CKS1B, CLSPN, CNIH4, COCH, COX5A, CSE1L,
CSNK1E, DCTPP1, DDTL, DDX21, DEPDC1, DESI2, DHFR, DNAJC2, DRG1, DTYMK, EBNA1BP2, ECI1, EEF1AKMT1, EEF1E1, EEF2KMT, EIF1AX, EIF3KP1, EIF4EBP1, EIF5AL1, ELOC, EMG1, ERH, EXO1, EXOSC5, FABP5,
FNDC7, GADD45GIP1, GAL, GCSH, GET1P1, GGH, GINS2, GLIPR1L1, GLRX2, GLRX3, GMNN, GPATCH4, GPR87, GRIN3B, GRPEL1, GSTT2, GTF3C6, GTPBP4, GUCY2EP, H2AZ1, HDDC2, HINT1, HOXC5, HOXC9, HOXD11,
HOXD13, HPRT1, HS3ST3A1, HSP90AA1, HSPE1, ILF2, IRS4, KNOP1, KRT18P29, LSM3, LSM4, LSM5, LYAR, MAD2L1, MCM4, METTL5, METTL8P1, MGST1, MIS18A, MMACHC, MPHOSPH6, MRPL1, MRPL13, MRPL17, MRPL20,
MRPL22, MRPL37, MRPL47, MRPL51, MRPL52, MRPS17, MRPS18C, MRPS21, MRPS23, MRPS34, MRTO4, MSI1, MT-ATP8, MT2A, MTHFD2, NAA10, NACA4P, NCAPG, NDUFA8, NDUFAB1, NDUFAF2, NDUFAF4, NDUFB4, NDUFB6, NDUFB9,
NDUFS6, NGB, NHP2, NIFK, NKX2-4, NLE1, NME1, NME2, NOL7, NSL1, NTMT2, NUDC, NUDT5, NUP54, OR10AE1P, ORC1, PA2G4, PAICS, PARK7, PARP1, PCNA, PDCD5, PFDN4, PHB1, PIN4,
PINX1, PLA2G2C, POLE4, POLR2F, POLR3G, POLR3K, POMP, POP1, POP7, PPIA, PRDX4, PRELID1, PRICKLE4, PRMT1, PSMA2, PSMA4, PSMB1, PSMB2, PSMB5, PSMD7, PSMD8, PSMG1, PTS, PWP1, QRFP,
RAD1, RAN, RANBP1, RASL11B, RBBP8, RBIS, RBX1, RFC2, RFC3, RIBC2, RP11-341D18.2, RP11-506H20.2, RP11-7F17.1, RP13-228J13.8, RP6-24A23.6, RPA3, RPF2, RPL17-C18orf32, RPL22L1, RPL26L1, RPL32, RPL34, RPL35, RPL35A, RPL36,
RPL36A-HNRNPH2, RPL39L, RPLP1, RPS23, RPS28, RPS4X, RPS6, RSL1D1, RUVBL1, S100A10, S100A2, SAE1, SAMD11, SENP2, SERBP1, SERPINB5, SF3A3, SHMT2, SKA3, SLC25A31, SLC4A1, SLIRP, SNRPA1, SNRPB, SNRPD1,
SNRPD3, SNRPE, SNRPF, SNRPG, SNU13, SNX22, SRPK1, SSB, SSBP1, SSR3, STOML2, SUMO2, SYNCRIP, TCOF1, TCP1, TFAM, TFDP3, TIMM10, TIMM13, TIMM50, TIMM8A, TIMM8B, TIMP4, TIPIN, TLL1,
TMA7, TMEM258, TOMM5, TRIP13, TRMT10C, TRMT112, TRMT6, TTK, TUBAP4, TUFM, TXLNG, TXN, TXNDC17, UBA2, UBE2S, UBE2T, UCHL3, UQCC2, UQCR10, UQCRH, UQCRQ, UTP11, WDR77, ZWINT

Gene set: QRFPR IDG GPCR ARCHS4 coexpression
